Organism: Homo sapiens
Source: Alliance of Genome Resources disease annotations
Evidence codes: IAGP association of genotype and phenotype

Associated genes (1):
- CALM1 (calmodulin 1): implicated, IAGP

Disease: catecholaminergic polymorphic ventricular tachycardia 4
A catecholaminergic polymorphic ventricular tachycardia that is characterized by autosomal dominant inheritance and has material basis in heterozygous mutation in the CALM1 gene on chromosome 14q32.
Identifier: DOID:0060678
Synonyms: CPVT4; CVPT4
Parent terms: is a catecholaminergic polymorphic ventricular tachycardia
